microRNA set: Gpkow
Species: Mus musculus
Database: miEAA, miRTarBase mature

microRNAs (6):
mmu-miR-1264-3p, mmu-miR-3065-5p, mmu-miR-329-3p, mmu-miR-338-5p, mmu-miR-362-3p, mmu-miR-466i-3p
